Unclassified ch-ch oxidoreductases, oxygen as acceptor (OXRCHCHO-U)
Drosophila melanogaster, FlyBase gene groups

Identifier: FBgg0001225
Parent terms: subgroup of Ch-ch oxidoreductases, oxygen as acceptor (OXRCHCHO)

Members (2):
- Coprox (Coproporphyrinogen oxidase)
- Ppox (Protoporphyrinogen oxidase)
